Gene list: rac
Species: Homo sapiens
Database: Harmonizome dataset GeneRIF Biological Term Annotations
Set type: biological term
Association: gene-biological term associations from literature-supported statements describing functions of genes
Measurement: association by literature curation

Genes (147):
OCRL, CCR5, RACGAP1, RAC2, PRKCZ, RHOG, SRGAP2, ENOX2, CCL2, PIK3CA, PIP5K1A, RHOD, PTK2B, CHUK, GNB1, VAV2, PREX2, TGFB1, LEP, VAV1, ARHGEF7, BAIAP2, PRC1, CXCR4, PRKCE,
PARVB, PLAUR, LCK, GNG2, BCL2, PLAU, GIT1, BAIAP2L1, LPAR1, MTOR, CCL5, RBX1, PLCG2, DOCK1, PLEKHG2, CDC42, CCND1, IL10, S1PR2, FSCN1, TAMALIN, ELMO2, ADGRA2, SRC, ARHGAP32,
NCKIPSD, ITGA4, RICTOR, NCF2, BCR, HRH1, ARRB1, WNT5A, PRKCG, SMPD2, NF2, TGM2, MAPK8, SDC1, FANCA, NOX1, AIRE, CHN2, CCN4, F2, TIAM1, AJUBA, CCR1, CFL1, ERBB4,
CTNND1, PLCB2, CDH1, CEP135, NRG1, WASF2, RAP1A, KIT, DOCK2, RHOA, ARHGAP24, RET, CADM1, CUL4A, PLD2, AXL, CASP3, SPATA13, PPP1R9B, FMNL1, SST, PRKCD, SCRIB, MIR21, ABI1,
ITGB3, CTNNB1, SMARCD2, TNK2, MTSS1, FZD2, PREX1, SDC2, NISCH, RRAS, DCAF1, NOXA1, ABL1, MIR31, AKT1, FN1, BCAR3, EPHA2, RAC1, EGFR, MIR149, PIP5K1C, NOX5, ACTR3, PRKCB,
CRK, DDB1, KALRN, ITGA2B, PAK1, PXN, ARF6, IL1B, CTTN, FER, PDGFB, PIK3CG, ITGB1, BCAR1, CXCL12, ELMO1, NFKB1, PLXNB1, CDH5, RASGRF2, PRKCA, ACTR2
